# Onecut2 (one cut domain, family member 2)

Organism: Mus musculus
Source: TransmiR v3, literature

Activated microRNAs (1):
- mmu-mir-122: PMID 21920465
